Gene set: B3GALT4
Species: Homo sapiens
Database: Harmonizome dataset Pathway Commons Protein-Protein Interactions
Description: UDP-Gal:betaGlcNAc beta 1,3-galactosyltransferase, polypeptide 4. This gene is a member of the beta-1,3-galactosyltransferase (beta3GalT) gene family. This family encodes type II membrane-bound glycoproteins with diverse enzymatic functions using different donor substrates (UDP-galactose and UDP-N-acetylglucosamine) and different acceptor sugars (N-acetylglucosamine, galactose, N-acetylgalactosamine). The beta3GalT genes are distantly related to the Drosophila Brainiac gene and have the protein coding sequence contained in a single exon. The beta3GalT proteins also contain conserved sequences not found in the beta4GalT or alpha3GalT proteins. The carbohydrate chains synthesized by these enzymes are designated as type 1, whereas beta4GalT enzymes synthesize type 2 carbohydrate chains. The ratio of type 1:type 2 chains changes during embryogenesis. By sequence similarity, the beta3GalT genes fall into at least two groups: beta3GalT4 and 4 other beta3GalT genes (beta3GalT1-3, beta3GalT5). This gene is oriented telomere to centromere in close proximity to the ribosomal protein S18 gene. The functionality of the encoded protein is limited to ganglioseries glycolipid biosynthesis. [provided by RefSeq, Jul 2008] (NCBI Entrez Gene Database, 8705)
Link: http://www.ncbi.nlm.nih.gov/gene/8705
Set type: interacting protein
Association: protein-protein associations from low-throughput or high-throughput protein-protein interaction data
Measurement: association by data aggregation

Genes (4):
DAAM1, DDX19B, DYNLL1, METTL18
